Organism: Homo sapiens
Source: GTRD 20.06 (part 1 of 18)
Method: at least one ChIP-seq meta-cluster of the factor in the promoter, -1000 to +100 bp from the transcription start site

Bound genes (43318):
ENSG00000260450, SNORA57, ENSG00000265118, TRMT112P2, PSPC1P1, AC019209.2, RNA5SP352, AC020661.4, AL731566.2, ENSG00000249333, LINC02209, ZNF385B, RNU6-1230P, ENSG00000229975, RPS3AP25, ANGPTL3, PSD3-AS1, GPATCH8, RPS10P24, MED18, RNU6-1106P, ENSG00000249673, LINC01053, ENSG00000231468, ITPRIP,
AC020914.1, ENSG00000257803, UQCC2, LOC105375924, TNFSF13, TMEM147, ENSG00000223741, RPL31P24, FLT3LG, ZBTB33, GSTA4, LINC02426, KATNBL1P5, BAG6, RNU6-141P, TRPC3, ENSG00000280987, SHANK2-AS1, ZNF321P, RN7SL748P, ENSG00000227300, SCEL, PROM2, ATP2B1, COL12A1,
NXPH3, KCNS2, GYG2P2, PRR9, AP001021.3, COMMD7, GMCL2, TRAT1, ENSG00000276385, ENSG00000253915, ENSG00000226803, SLC16A14, ENSG00000237934, AC108747.1, AP000462.1, SELL, TERC, KCNIP1, NOS2P4, PKIA, PRKCA, CTSE, AL161431.1, KRT18P27, FBXL20,
ENSG00000229288, RARA, EEF1DP6, KCNN3, IFNLR1, NDST1, LOC124900400, DSP, METTL21A, ZNF25-DT, ENSG00000266907, AC064853.1, ENSG00000237298, ZC4H2, CLDN20, ENSG00000183688, SPMIP3, SEPTIN7P11, AC104803.1, TTC22, RNU6-1317P, MOSPD2, LINC00297, AC015819.1, AC135048.3,
AC108704.1, RPS29P32, NAPSA, FBN2, RNU7-38P, SPCS3, LINC02128, AL034347.1, ENSG00000279086, AP006621.1, FABP6, RIN2, MIR4522, ENSG00000272139, AC018553.2, AC142472.1, ENSG00000229595, MIR3194, AC068675.1, NCK1-DT, AC005908.2, LIPJ, SEPTIN7P13, ADIPOR1, ENSG00000178082,
LINC01653, CELP, IER5, LOC124900379, MIR6081, PHKA2, OR5AR1, C1orf21, HIRAP1, AL683887.1, ENSG00000234418, RNU6-665P, ENSG00000259570, AC022306.2, AC004477.3, SETBP1-DT, AC110285.2, LCN12, CEP112, ENSG00000238132, AC127024.2, AGPAT1, LOC101927259, HAO2, AL358075.1,
LINC01895, SKA3, RNU6-67P, ENSG00000253173, ENSG00000235174, ENSG00000258815, RBMS3, CHAT, SOX9, RAB38, AC073325.1, RN7SKP129, SSPN-AS1, LINC02230, RNU6-363P, COX7C, AC107068.1, SBNO1, SLC25A28, ENSG00000282933, FLNA, PRUNE1, AL669970.3, PIWIL4-AS1, ETAA1,
PDPK2P, DDHD1-DT, VIRMA-DT, ENSG00000242186, MIR4681, ENSG00000236993, ENSG00000267554, LOC124900464, ENSG00000280329, PRELID3B, ENSG00000249206, SLC12A1, RPS2P57, ATP8B4, SEM1, AC079584.2, ENSG00000234397, LOC115308161, LTA, RN7SKP106, HFM1, HUS1, KRT85, LOC124904701, LINC03025,
LOC124903629, CACNA1G-AS1, ENSG00000266289, CFAP45, ENSG00000228335, RPL21P10, AC140847.1, NIPA2, AP000345.2, AL355482.1, ENSG00000235121, PCAT18, IAH1, LL0XNC01-250H12.3, ZNF43, LAGE3, TAS2R8, OPRD1, GPR152, ENSG00000255356, TTLL3, ENSG00000234618, AC079148.1, LOC100420802, CMKLR2,
ENSG00000215790, AC068870.1, ZNF285, AC005920.3, LINC01249, ENSG00000231395, ENSG00000254607, ENSG00000278888, ENSG00000279074, FLJ13224, ENSG00000251685, MIR6085, ATP5MC2, ENSG00000250853, TEX13A, ENSG00000262147, SLC38A10, AL365255.1, USP35, SAXO4, MIR125A, ENSG00000278592, HP1BP3, AL683813.1, ENSG00000267471,
IRAK3, DYRK4, ENSG00000224331, EBF3, AL160408.4, AC144831.1, RPN1, LINC00945, ENSG00000280037, IGSF5, AC007540.1, MTATP6P30, LINC00540, RNA5SP255, MIR130AHG, ENSG00000254186, CD24, TMEM51, AC010542.2, AC006058.1, U47924.1, ENSG00000240180, AP003717.1, AC103809.1, ITPR1,
AC010468.2, FARS2-AS2, CATSPERE, GPC2, RNU6-634P, UGT1A7, CYCSP53, AC027279.2, RPL36AP17, SCAND3, ENSG00000260764, FRG2GP, LOC107984574, RN7SL259P, ZNF792, DEK, GCC2, ENSG00000254924, ENSG00000224367, PMEL, ENSG00000234567, UBE2Q2P2, ENSG00000228837, OR52R1, CIDEC,
ZNHIT3, ENSG00000259167, TBX20, AC026355.3, AC087500.2, KRT18P43, AC012181.2, ENSG00000237517, AC100803.3, ENSG00000213509, GAPVD1, SMIM29-AS1, MUC5AC, ENSG00000250362, LINC01872, ENSG00000272969, RAB33B-AS1, ENSG00000235967, OFD1, CXCR1, SCFD2-AS1, AP003555.2, ENSG00000241932, ENSG00000213383, FBXO39,
COQ10B, AC009118.3, LINC02841, SDHAF4, AC130456.4, VPS36, ENSG00000270316, OTUD3, RNU6-583P, PIGQP1, USP2-AS1, SMC5, AC104831.1, YBX2, ENSG00000249072, ENSG00000254966, PDRG1, DCUN1D1, RN7SL630P, THAP3P1, ENSG00000223691, AC027088.2, ENSG00000276730, ENSG00000260479, LAMP5-AS1,
H3P1, ZNF132, ENSG00000215311, RNU6-272P, RPL21P88, ENSG00000223799, ENSG00000261313, ENSG00000243686, ENSG00000279996, MIR6829, ENSG00000257060, ENSG00000257723, GTF2E2, ASAH1, ENSG00000239804, ENSG00000280357, TRAPPC3, LINC02840, RAD21, ENSG00000248750, ENSG00000234337, TUBGCP3, SLC6A1-AS1, ENSG00000237922, EXTL2,
AL080248.1, WDR87, LRRC37A17P, RAB35-AS1, ATP11A-AS1, ENSG00000249557, IGLL1, ENSG00000244062, AL451127.1, JMJD7-PLA2G4B, RLIM, SCAPER, ENSG00000252719, INPP5B, LINC01818, SPEM1, ENSG00000158169, AC123595.1, ENSG00000257146, ENSG00000251455, CYB5R3, RPS5P2, VTRNA2-2P, RNU6-490P, RN7SL378P,
ZNF850, ENSG00000271600, SNORD67, AL133320.2, OR7M1P, SH3BP5-AS1, ENSG00000280158, AP3S2, RNU6-1019P, ENSG00000255546, ENSG00000235992, IP6K2, SPART-AS1, AC012615.4, DENND6B, ENSG00000214826, OR51Q1, RPL7P16, RGS17, AC022596.1, FRMD3-AS1, AC092325.1, KRT18P36, SYNJ2, MAST1,
LGALS3BP, SELPLG, RNY1P15, SSMEM1, LINC02561, NPR2, NFAT5, HID1-AS1, NOX1, ENSG00000158747, AL157932.1, OTUD7A, ENSG00000249692, ENSG00000233419, LINC02884, AL031595.3, ENSG00000205879, RNU7-54P, MIR4521, CC2D1B, MIR4774, AC109347.2, PDIA3, AC010997.3, PLCG1-AS1,
ZZZ3, AC016773.1, PRPF38A, PCDHGA7, ENSG00000230911, SELENOK, ENSG00000233639, AC092542.1, AL049780.2, PSMC3, KRTAP1-3, RNU6-334P, ENSG00000258159, BTG2-DT, OSBPL1A, SEC16A, RN7SKP220, NSD1, AC022167.2, IGHM, ENSG00000267227, DDX11L5, PGPEP1L, RNU6-8, FRRS1L,
ENSG00000224727, FBXW4, FHP1, OR2M3, DIP2A-IT1, ORC1, KRT18P61, SLC29A4, LOC101927798, TAS2R30, DEFB109D, ENSG00000250515, LOC124900455, ENSG00000258036, AL807740.1, MAPK15, GMFB, PTPN13, LOC105371335, RAD21L1, BDKRB2, ENSG00000196433, AC025278.1, MZT1, FCN1,
NTS, SREBF2, ENSG00000239793, RPL31P41, SLC25A47, AC011287.1, SLC9C2, POLL, COX7B2, ENSG00000254064, NAXEP1, LINC01911, ENSG00000251588, RNU6-928P, AL391869.1, AL365205.3, FAM131B, RAB30-DT, ATXN7L3-AS1, AL354977.1, BCL6, RNU6-806P, PPIAP48, FHAD1-AS1, AL132657.1,
AL121929.2, GATA6-AS1, TMEM94, AL353732.1, ENSG00000224066, CAMKMT, ENSG00000250602, ENSG00000279294, METTL21C, LOC100505985, GORAB, AC087392.3, LINC02386, NSUN5, AMY2A, PLEKHA2, GPR17, PSMA2, ENSG00000244346, CDK13, AC017015.2, DCAF7, SLC25A1P5, ENSG00000259023, PLA2G15,
TMPRSS11E, GARRE1, AC022087.1, CDC42, ENSG00000168630, SMO, IHH, MTCYBP27, ENSG00000260459, ADAMTS2, MLXIP, GZMM, MIR5706, AC007656.2, ENSG00000231675, AC126763.1, RPS18, ENSG00000267402, PWAR1, ENSG00000279696, ENSG00000236797, FAR2P1, ENSG00000254941, UBE3D, SOCS2,
ENSG00000278487, NAIP, ENSG00000266003, LOC124904984, CKAP2, ABHD5, KCNH4, ASF1A, ENSG00000226989, C20orf204, HS3ST3B1, ENSG00000226014, ENSG00000283390, MTCO3P44, IL4R, ENSG00000227934, AL008723.1, LOC105373100, KRTAP5-2, FGGY, AC022893.1, WBP2, ASIC2, PPP1R1A, AL355102.1,
WDFY2, ENSG00000206228, PCDHGA9, ENSG00000262583, AKAP7, ENSG00000175741, NEB, ENSG00000257664, TMPRSS11D, ENSG00000258622, MAB21L1, RNU4-43P, ENSG00000279617, LINC02345, ENSG00000237662, AC087388.1, PATE4, KBTBD7, ENSG00000225416, RNU7-124P, AL133268.2, AC005899.3, CCHCR1, C21orf91-OT1, RPL34P32,
MCFD2, ULBP2, TARDBP, ENSG00000279953, ADH5P5, RNU6-725P, ICAM2, PIK3CA, TSG101, RPS26P45, ANKFY1, AC053503.4, EVX1, MLLT3, ASPN, RNU1-8P, ENSG00000279412, RN7SL39P, LOC347097, AL513321.2, AP000915.2, RNU2-50P, IGLV3-25, LOC100289037, ENSG00000280454,
IPO7, PPT1, PIP5KL1, ZNF208, SCN10A, ENSG00000213201, LOC100133102, ENSG00000235339, RPL13A, AC026341.1, MOS, ENSG00000228798, ART3, ENSG00000264907, CFAP91, AC005392.1, ENSG00000248019, RNA5SP131, MIR320A, ENSG00000279576, COQ2, GAPDHP50, AC099509.2, ENSG00000231344, GPR143YP,
PSRC1, AFMID, RNA5SP371, CCDC78, ENSG00000280198, GLIS2-AS1, TGFB2-OT1, ZNF212, OR11L1, COMMD1, ENSG00000279130, LOC105374974, ENSG00000257885, CSNK1A1P1, KCNH7, NFIC, RPL26, RN7SL447P, ENSG00000228782, ENSG00000232959, AC005856.1, FADS3, TCP11L1, TRIM4, AC078846.1,
AHCYP7, YRDCP2, PAX8, RMI1, ENSG00000259108, FBXO7, ENSG00000253346, NINL, RPL12P24, AC073288.1, ENSG00000279689, RNU4-1, GABARAPL3, NUP155, AC107463.1, AC025741.1, ENSG00000225811, RPL7AP60, SSC4D, CYB5R5, AC127024.4, FN1, MIGA1, AL121904.1, MYO1G,
RPL21P31, QTMAN, DNAAF5, IL9RP2, CNTN4-AS2, ATP6V1F, NDC1, RHBDD1, CD300LB, LOC105375743, AC022405.1, NF1P6, TCEA3, GLOD4, LHCGR, ENSG00000279530, ZNF512B, BCDIN3D-AS1, MRPL9, DNAJC9, RPL19P17, RNU6-304P, LOC101929305, UGT2B26P, THOC6,
MTHFR, ANKRD62P1, ENSG00000279075, IGLV9-49, AL592148.3, ENSG00000241411, MARK2P13, LOC124906551, HTR1D, KLF11, SLC25A48, ARHGAP18, ENSG00000219604, AC092140.2, LOC124900205, FAM135A, ENSG00000232701, ENSG00000275968, ANO8, PBX3, AL589843.1, GIPC3, NSMF, RPL21P111, AC004801.5,
AC064852.1, RCC1L, ENSG00000239719, ARHGAP15, PKD1-AS1, PYGO1, LRRC36, ENSG00000276391, MIR5580, AC025259.1, ATP6V1G2-DDX39B, AC139712.3, PROM1, AL359636.2, AC122138.1, ENSG00000228404, DHRS1, SBK2, CIT, SNORD114-20, NPHP3-AS1, ENSG00000259308, RN7SKP295, ENSG00000277553, ENSG00000217372,
FGFRL1, RXRB, ENSG00000259227, PTGES, PEAK3, GNB1L, PRR3, MIR3133, ENSG00000279069, LINC01402, SACK1A-AS1, ENSG00000253133, RBM12B-DT, ENSG00000266227, RPRD1B, LINC01305, MPZL2, RN7SL101P, ENSG00000254042, ENSG00000248755, ENSG00000280121, RPS10P10, ENSG00000280251, ENSG00000259241, ADRA2C,
MIR6802, ENSG00000226693, MIR4679-1, DYNLRB2, RNU6-970P, AC027088.1, ENSG00000232736, RNA5SP401, ENSG00000248767, GZMOP, ENSG00000225719, GATC, RNA5SP209, RPSAP70, ENSG00000249763, ENSG00000204031, LOC100419293, RN7SL615P, LINC02545, MIR4663, PPID, LINC02381, RN7SL663P, LINC02747, GCH1,
SLC22A31, POLR3DP1, SNORD115-18, TMEM255B, MORC2, TIA1, BTBD3-AS1, SLC22A3, TMEM147-AS1, ENSG00000199786, ZNF444, AC087439.1, FCGR3A, MVP, ENSG00000235945, MTND1P5, AC107926.1, ENSG00000227625, DNAAF19, RIBC2, PKNOX2-DT, CMPK1, POLM, CCNYL6, RIPOR3,
DUTP6, LOC107986337, ATP13A2, DTX2, SLC45A4-AS1, ADGRG4, IRAK2, LINC01072, ENSG00000234360, MPP4, ENSG00000223650, AC005972.3, AL359745.1, MIR7157, NCSTNP1, AP000766.1, STARD13, ENSG00000241473, ENSG00000255560, HDHD5, OR2F1, CDRT15P3, LGALS7B, ZNF91, SLC45A1,
MIR9-1, WDR19, RPL32P18, AL359921.1, NDST3, HDGFL3, AC097358.2, ZMYM2, TECTA, ENSG00000254767, TMEM161A, SLC18A2, AC006299.1, RPS27AP9, MRPL27, NIFKP2, AC004223.2, RN7SL242P, ENSG00000246283, AL592114.3, AL731568.1, MRPL57P8, ENSG00000253264, GPR155, RAI14,
ENSG00000271302, PEDS1, RNA5SP41, ENSG00000280420, ENSG00000237938, ERAP1, AC012363.1, AC089998.2, MTDHP1, TIAM1-AS1, AL121759.2, AXIN2, ADGRA2, HCG9, ENSG00000217746, RNA5SP271, EIF3A, MEG3, ENSG00000229131, ENSG00000257426, ENSG00000250698, MYO16, REV1, H3P34, ENSG00000255763,
C2, C2orf69P4, CYP27B1, LOC102723670, CIMAP2, AC005954.2, CBR4, RPS17P15, LINC00052, CTNND1, GPRC5C, BEAN1-AS1, PRMT9, LINC00547, ICA1, RNU6-1091P, FBXO44, ENSG00000271129, ENSG00000215288, SLC9A7P1, RN7SKP103, RNU7-2P, Z98941.1, FAM168A, MIR6080,
PHF11, RNU6-650P, RPLP1P9, ENSG00000254348, RNU7-116P, ENSG00000248772, KISS1R, ENSG00000270750, ENSG00000256372, AC008738.6, KIAA1586, LINC01336, LINC01176, H2AZ1, ZCCHC12, PPIAP86, PSMB9, AC007327.2, ENSG00000271495, MIR548AB, STIMATE, AF127577.2, AC023078.1, AC006206.1, ISY1-RAB43,
SIRPB1, TRAV1-2, TMEM245, RBBP5, SEC14L1, PRNP, AKT3, RNY4, LOC100132977, ENSG00000280296, TEX36-AS1, MIR4268, GAPDHS, SRRT, AC087190.3, ENSG00000269540, PRAMENP, PTGER3, IPPK, AP001652.1, TIPE2, ENSG00000236569, ENSG00000224097, MTND2P23, GPR12,
TRMT9B, ENSG00000232857, CEP63, ENSG00000231626, AC005537.1, PNPLA7, SEC61B, DNAJA2-DT, ENSG00000270434, AIRE, CTSB, DTX3L, ZSWIM8-AS1, DNAJC3-DT, ENSG00000279393, ENSG00000257570, AL392023.2, AP003100.1, ENSG00000281446, ENSG00000186301, APBB1, ZDHHC20P1, NDUFB4P2, AL512652.1, RPL13P11,
ALKBH5, ENSG00000215057, YJU2B, ENSG00000260033, ENSG00000277746, ENSG00000228504, ATP11A, CD1D, AL390066.1, AC064834.1, ENSG00000257331, RNU6-645P, MIR345, ATG16L1, ENSG00000213857, DPPA3P12, RNU6-144P, NOCT, AC114980.1, ALDH9A1, ZNF695, B3GNT6, CDC20P1, PSMD5, KRT18P63,
KIAA0586, IGHV3-20, RNU6-424P, PAN2, ABHD6, CEP192P1, RPL35P1, POLR3C, TLX3, ENSG00000237580, AC087885.1, SAMD4A, LOC105375861, AP000941.1, AC008403.3, CNN2, NPRL3, TRPM3, ENSG00000223429, ENSG00000257336, B3GALT2, ENSG00000227845, RNF32, PTGS1, ATOSBP1,
HSP90B1, VPS54, ABCB7, AP000842.1, FP565260.5, CPAP, S1PR1, WNT10B, LINC02872, BX322559.1, PTCD1, RPAP3, INTS6, EBLN3P, AC007570.1, TUSC1, ENSG00000267084, THAP6, GRHPR, OR51S1, RNF17, SMUG1P1, DDX18P3, RANBP3-DT, ANKRD20A1,
AL049812.2, U62317.2, SNORA25, RPL5P33, IL13RA1, CSRNP1, KRTAP5-9, PDCD6IP-DT, ZNF709, AL049594.1, AL391421.1, CLASRP, RN7SL575P, UNC93B6, RNA5SP148, C2CD4C, LINC02292, BUB1, ENSG00000254976, GEMIN6, SRSF6, AC012508.2, CORO2A, DDX43, ENSG00000228056,
LINC01012, PDZK1, AVPR1B, SIRPB2, ENSG00000242561, NKPD1, AC026464.2, AP5M1, RAD54L2P1, AC002553.2, SLC1A2-AS1, ENSG00000233487, OR7E101P, LINC01944, ENSG00000260235, AQP11, AL354726.1, ZNF696, ADAM17, ENSG00000226205, RNU1-58P, DISP3, HLA-E, HIST2H2AA4, AC018761.2,
ENSG00000259266, PPIAP39, PACRG-AS1, AL450344.2, TCP1P3, PDE4D, ENSG00000256986, RN7SKP288, ENSG00000228982, M1AP, ENSG00000259171, ZNF805, AC004080.1, AC104002.3, P4HA2, MTX2, ADORA2B, ARHGEF33, HINT2, ARHGAP21, LINC02719, ENSG00000231956, ENSG00000276949, ZBED8, AC098828.2,
NPPC, ENSG00000259180, ENSG00000243280, AC048344.4, ZNF574, LYSMD3, GBA1, ENSG00000235240, RNU7-84P, HTT, SLC5A12, RAMP1, ENSG00000229143, TUSC3, HBQ1, AC090213.1, FAM86GP, KCNQ2, ENSG00000260908, LINC01243, ENSG00000272617, SSBP4, ZMAT1, UCKL1-AS1, RNU2-17P,
ASL, MTHFD2L, ENSG00000263873, ENSG00000126861, ENSG00000237126, ENSG00000227227, ENSG00000267611, AL121985.1, ENSG00000186268, LINC01643, AC093903.1, AL117332.1, AC011466.1, TRBV8-1, ENSG00000239552, AC027682.4, MROH7-TTC4, CUPIN1P, RNA5SP491, ENSG00000254583, AC103740.2, ENSG00000256966, ENSG00000257994, ENSG00000282978, AC091730.1,
LOC338694, SYPL1, ERBB3, TRIML1, AL031274.1, RNU4-49P, RNU6-30P, RNU6-682P, ENSG00000235808, ENSG00000280134, ZNF721, SYCE3, VN1R12P, C2CD3, EMC9, FAM151B, RALBP1P1, GPI, EOLA1, RN7SL523P, ENSG00000249240, MTRF1, ENSG00000279901, CAB39P1, POLR1HASP,
KLK13, EGFLAM, HOXA11-AS, LDAH, AL359317.1, PPIAP75, ORM2, HS1BP3-IT1, ENSG00000277757, RPAP2, KRT8P46, SNORD56, LINC01946, LRRC47, PPIAP37, MIR5681B, ENSG00000283143, EXT2, GNB1, CHTF8, ENSG00000257991, HGD, TRERF1, ZNF146, RNA5SP429,
ANXA7, LANCL3, ENSG00000225582, LIN9, AC087190.2, CEP95, LOC124903031, ENSG00000231011, PPP3CA, ENSG00000241743, ENSG00000267265, ENSG00000220635, ZNF354B, SNX8, FOXC1, AC123023.1, TOMM6, FANCG, PRKAB1, RNU6-1270P, LOC105372441, SLC14A2, CLEC3A, ENSG00000276388, ZNF12,
MTND6P25, MIR5585, PCSK5, RNU6ATAC5P, ZNF774, OR52B4, HAND2-AS1, DYNC2LI1, ENSG00000234421, LGI4, AC012668.1, RN7SL465P, SCARNA9, TGM2, GNGT1, ENSG00000259505, ENSG00000201581, AC079834.2, ENSG00000116957, NAGPA, ENSG00000276100, AC017076.1, OR51F5P, TRAPPC14, DNAJC22,
KLF10, KCNK9, AL606534.2, MT-CYB, ACSL6-AS1, AL591895.1, RNA5SP336, AC018730.1, ENSG00000281348, ARHGAP11A, AL589684.1, ENSG00000280063, AQP4, BRD7P1, LAMP1, RNU7-185P, CPNE9, B3GALNT2, ZNF691-DT, RPEP1, ENSG00000280232, IL1RAPL2, ENSG00000276210, GNG13, ENSG00000224543,
ENSG00000260657, ST8SIA5, LOC124900235, ENSG00000260622, SLC35G2, AL356019.1, RBMY2MP, COA6, MYO19, AC099520.2, LINC01679, ZNF334, ENSG00000225918, ENSG00000279708, RPL7AP20, CFHR5, ENSG00000260976, AGER, DGKI, ZBTB18, TRABD, ENSG00000267799, FOSB, HELQ, PDPK1,
TNFSF8, AC008914.1, ZFAND5, FANCD2OS, GDF15, INA, RN7SKP266, ENSG00000249418, SPINK1, RAB1A, ENSG00000228393, AL138830.1, AL161772.1, CACNA1G, HOXB-AS3, ENSG00000239256, SDAD1, LOC100130714, ENSG00000275944, LARGE-AS1, LOC107984322, AC018680.1, AC011352.1, SOCS4, TDRD6,
ATF7IP2, ENSG00000279886, MIR567, ENSG00000258184, ZCCHC9, ENSG00000229332, LOC107986448, MTNAP1, LINC02149, ENSG00000253216, WASHC2A, LINC00629, AC007938.1, ENSG00000263535, LOC100422300, CD300A, ENSG00000261714, MIR369, ENSG00000236816, ZBTB7C, ACYP2, AL162408.1, RNF222, SMURF2, MIR6784,
CHPT1, CRPPA, AC009090.1, ENSG00000225712, AC079942.1, PRPF38AP2, GCHFR, B3GALT1-AS1, RNU6-1338P, AC091729.2, PTP4A1P3, RNU6-34P, FARSA, PAPPA-AS1, ENSG00000232912, RPL10P11, CC2D2B, ENSG00000237557, ATP10A, RNU6-915P, ENSG00000248685, PROSER2-AS1, AC138932.2, ZNF222, ZC3HAV1,
ENSG00000266561, MIR4475, SVIL-AS1, AL357054.4, NT5C3AP1, LINC02559, ENSG00000280916, TSTD3P, ENSG00000254692, LOC124905270, TTC29, SNORD113-3, ENSG00000232202, CLK2, RNU6-112P, NR1H5P, MIR7154, AC108865.1, ENSG00000238266, ZNF174, AL355526.1, SCD, AL357500.1, AC104445.1, RPS23P10,
LINC03033, RNU6-708P, VPS26A, ENSG00000249262, RNA5SP415, ENSG00000270394, ENSG00000237897, EVC, AC068014.1, OR6R1P, ENSG00000267188, AP000873.3, MIR4288, AC090138.1, MIR4638, SLC7A15P, SMIM2-AS1, ENSG00000254013, WFDC10B, ENSG00000228352, KRT5, CGN, SNRPD2, ENSG00000243016, AC137579.2,
AC103808.5, SOHLH2, TMEM35B, MIR1185-1, PCDHB6, CXCL1, TMEM183AP6, ENSG00000254498, ENSG00000260101, AC104113.1, CPLX4, LINC00466, ENSG00000279446, AC134312.6, USP17L18, IMP3, ENSG00000229647, LRRFIP2, ENSG00000203397, LOC100288683, ENSG00000255448, ENSG00000259593, AL590235.1, ENSG00000253821, MIR595,
CGB2, AC009878.1, ENSG00000248764, SCAF11, COMMD3-BMI1, RN7SKP82, SOCS7, RPS12, HRCT1, ENSG00000249514, FBXO5, ENSG00000271072, ENSG00000279199, IGSF22, ENSG00000225885, RNU7-19P, SIKE1, LOC101927164, AC087521.1, LRP2BP, GSAP, RPS20P33, RNU6ATAC19P, SLC2A12, AC117500.3,
PEX11A, GPIHBP1, LOC105374642, GCSHP2, RBM17, TMEM127, GRTP1, EIF3J, AC093857.1, ENSG00000231245, FAM66B, CACNA1A, ENSG00000236217, MTND3P7, HDAC5, LOC101929488, GEN1, AL391704.1, ZNF70, MIR4506, ENSG00000259357, APOLTP, AC092067.1, SPMIP5, PDCD1,
ATL3, ENSG00000232354, EMC3, ENSG00000234571, ENSG00000226999, ENSG00000281126, ENSG00000242797, ENSG00000271483, AC012313.9, FMO8P, AC092130.1, B2M, RN7SL621P, CAPN13, SNORA50A, FAM209A, PDGFRB, ENSG00000231231, DOK6, LINC00852, AC096734.1, ENSG00000267147, KLRC4, LOC124900419, HSPB2,
KITLG, OR5P3, PRDX5P1, AL513320.1, SLC43A2, MAGEH1, SNORD60, RNU6-757P, ENSG00000215840, AF124730.1, ENSG00000245694, RABL2B, AP003096.1, SCIN, AL604028.1, HOXA3, ARL10, SHB, ACTA2, SALL1, AC007731.3, NDUFB2P1, RNU6-178P, AC026401.1, SLC25A51,
MIR3914-1, YIPF5, RPL26P28, ENSG00000224537, ENSG00000224427, MESDP1, MEPCE, MIR3691, ENSG00000271250, ENSG00000237585, OSGEP, GPR39, RNU1-98P, MRPL39, LINC02465, MIR412, KRTAP4-7, ENSG00000280042, ENSG00000267550, ENSG00000270912, ENSG00000241721, LINC01443, AC007405.3, AC092143.2, NKRF,
TRMT61B, ENSG00000280649, ENSG00000279570, RBM27-POU4F3, RNU7-156P, AC127540.1, ENSG00000283352, Z99758.1, AP001970.1, AL121781.1, RNU6-830P, ERAL1, ENSG00000213073, ENSG00000229840, ENSG00000281192, RN7SL58P, LOC124900179, FIGLA, RNU6-1280P, MIR8060, ZNF439, RPL32P37, AMELY, RPL23AP52, RNU6-511P,
INSIG1, MIR548BB, MCM8, ENSG00000283265, PCAT19, ENSG00000228928, KIF26B, ENSG00000279002, BNIP3L, ENSG00000279426, LOC124900561, ENSG00000230434, MIR4308, ENSG00000224579, ENSG00000250432, SEMA3B, RNU6-1231P, SRPK1, LOC124905092, OR51L1, GRIA3, ACAP2, RASEF, OR7E130P, ENSG00000256904,
LOC105378289, MIR132, ENSG00000157021, LINC02138, SDR42E1, AL139246.4, LDLRAD4, MIF, RFC4, LINC01395, ENSG00000229336, RNU1-17P, RNU6-57P, ENSG00000259079, ENSG00000282199, SH2D1B, ENSG00000238081, MOBP, ENSG00000273257, ENSG00000279758, ENSG00000218672, RNU2-46P, ENSG00000216859, RNU1-76P, CYP26C1,
ENSG00000205754, ENSG00000280272, ENSG00000273472, ENSG00000248639, MME, ENSG00000279606, AC099811.5, AL136531.1, AC007556.1, MIR4433B, LINC01607, KIF26A, LOC105379196, ANKRD40, FGR, ISOC2, TRPM7, TGFB1I1, MIIP, COP1, EDN2, AP2B1, EEF1A1P8, LOC283038, MMP14,
VAMP7, ADAMTS10, BCL2L12P1, MIR3529, ENSG00000280852, AKAP12, RPL7AP13, AL109837.2, DDX6, RNU6-1306P, ZNF415, PAGE4, POGLUT3, ENSG00000216753, TM6SF1, GADD45GIP1, USP49, CBL, LINC02550, RPL23AP91, RIPOR1, LOC124903416, CCDC177, POMP, FDCSP,
ENSG00000218261, RN7SKP76, AC018685.2, RNA5SP141, KRT18P52, EIF2S3B, MIR518A2, KRT87P, LINC01844, HAO2-IT1, AMPD2, ENSG00000267088, MIR7856, MAU2, MYO9A-AS1, ENSG00000266282, AL390037.1, ENSG00000241984, RNA5SP176, ENSG00000258993, RNU6-605P, C6orf58, ENSG00000271180, PPP4R2, AC019257.2,
MIR7977, AC087893.2, AC018767.2, LOC100421870, SYCP2L, AC079336.3, ENSG00000237264, BKGD, CETN2, MKRN4P, ENSG00000226285, THRAP3, VN1R48P, GLI4, DGKD, ENSG00000270521, AP000962.1, GALT, SMIM5, TESPA1, PADI2, ENSG00000273677, FST, HDHD3, CPPED1,
C17orf78, AL583810.3, AC078883.2, ENSG00000228974, LINC01018, TAOK3, PDE6D, ENSG00000227413, TRGC1, ENSG00000228700, ENSG00000204429, LINC01904, LOC127814295, CXCL12, ENSG00000242097, FBXL13, LOC124900370, NPAS2, CERS6, ELK2AP, RNU6-815P, RNU6-341P, ENSG00000270754, PHACTR2, RNA5SP308,
IL1B, ENSG00000278983, RNA5SP347, ENSG00000280308, ZDHHC22, ELAVL3, ENSG00000267144, DLK2, ENSG00000280109, RN7SL123P, KRTAP4-12, AKAP11, ENSG00000228174, ENSG00000179342, ENSG00000231546, MPHOSPH6, AL137027.1, PLRG1, F3, MEST, ENSG00000234614, C1GALT1P3, RAD51AP2, SMG5, ENSG00000224908,
ENSG00000258734, TMEM18-DT, ENSG00000232136, RNU6-106P, ENSG00000249955, PPP1R15A, PRKAR2A, AC092652.2, MAPKAPK5-AS1, ENSG00000218180, ENSG00000274569, AC006159.1, RNF24, RN7SL454P, ENSG00000259375, PPP4R1, TRIM7, ENSG00000227123, RN7SL280P, AC087292.1, FBXL2, MT1IP, LOC339966, RN7SKP72, AC005759.1,
LINC02392, AC018521.7, ENSG00000274769, AC026688.2, DCUN1D5, ESRG, AC012363.2, AC055822.1, CD177, ENSG00000182921, ABCB5, RNU4-67P, PAQR9-AS1, SHANK2, ENSG00000228420, BAZ2A, RPL22P19, NAP1L1, GFRA1, FAM181A, ENSG00000225774, PCED1B-AS1, PRMT8, LGMN, JOSD1,
BARD1, RBM14, ENSG00000283234, MSANTD1, ENSG00000273904, AC044798.1, AC012510.1, AL159169.3, ZNF506, CCN3, RN7SL502P, MIR4652, PLG, ADAM18, FCMR, ENSG00000254310, ENSG00000254591, KLK12, NOP58, SMIM3, LINC00901, MPRIP, LTB4R, SPINK5, CALM1P1,
RNA5SP171, MROH8, AL391262.1, ENSG00000234262, LOC442427, SPIRE2, CPA6, AC092794.1, PRRG4, ENSG00000279511, ENSG00000254104, AP000866.6, AL359458.1, PCYT1A, C5orf52, GABRA2, RNU6-365P, ABCD1, SHANK1, RNA5SP107, OR4D10, KBTBD3, ENSG00000266891, SLC6A5, LOC100288073,
LOC105370349, FAM149B1, AP000688.3, RPS3AP24, OR1L4, AC018697.1, H3P17, EPB41L1, RPSAP47, LIPC-AS1, ABO, PABPC4L, INO80B, RSRP1, RPL11P5, AC022150.2, NONO, HBZP1, ZNF133, SF1, IARS2P1, LOC124900346, ENSG00000231599, GPR183, TDRD9,
RN7SL429P, TSHB, ENSG00000256155, RNU6-68P, ENSG00000252139, ENSG00000278406, AC007620.2, CASP8, AL158071.4, AC078852.1, ENSG00000233908, ENSG00000248471, AL355974.1, AC007014.1, AL132821.1, MIR6795, AC118755.1, FURIN, ADAM30, DLGAP5, ENSG00000278948, CCDC92, AC017048.2, ZNF343, LOC100419761,
SPRR1B, LITAF, SNORD100, UBAP2, DYM, ENSG00000277831, PPP2R5C, TANGO6, MEAF6, BBX, ANXA5, IFT22, ITGAE, SLC2A7, OPRL1, ENSG00000250629, CISD1, UNC50, SCGB3A2, ENSG00000264527, NKAIN4, ENSG00000277957, TAPT1-AS1, ENSG00000243295, ENSG00000227910,
AGBL1-AS1, AC133550.2, RNU1-33P, AC097534.1, C5orf63, ZNF503-AS2, SH2D6, KRTAP5-AS1, MED10, ENSG00000169084, CELF1, ZNF408, ABRAXAS2, EIF2B2, AL138759.1, DAPK2, ENSG00000224830, TMEM176A, ENSG00000278900, TTLL4, AL391988.1, OR5AM1P, ENSG00000254482, ABCC5-AS1, RNU6ATAC3P,
ENSG00000261831, AP5Z1, PDLIM1, ENSG00000234350, BANK1, ENSG00000230665, FLJ30679, CRAT, AC069287.3, BRCC3, TRAJ51, MRAS, AC012508.1, PADI1, MIR1197, AC008567.2, ENSG00000218803, DDX1, OR2AG2, PURA, MC4R, CYMP-AS1, AL021153.1, AC000068.2, ENSG00000250194,
LY96, ENSG00000237806, MIR4272, ENSG00000228004, OLFM1, LY75-CD302, CKMT2-AS1, AC012254.3, B4GALT2, ZNF14, AC008663.1, ENSG00000231920, PARP14, SKOR1-AS1, ATP10B, NOS1AP, AL121578.3, SKIC2, TRGVB, ENSG00000249808, AP000997.2, ATP4A, NLRP9, ENSG00000236779, OLFML2A,
AL353614.1, LOC100130748, ZNF480, ENSG00000268153, CR936218.1, MIR548AY, MYL1, NPNT, RNU5E-1, PTAFR, AC023389.1, RNU7-47P, OR13K1P, RPL7P52, ZNF727, IDH2, IL13, TATDN1P1, AL160408.3, ENSG00000280033, ENSG00000277881, CPA4, SLC28A2-AS1, ENSG00000270846, RN7SL604P,
KCNIP1-AS1, SUMO2P13, C16orf46-AS1, LOXHD1, SIPA1, CLEC2D, ADRA1D, FBXO15, ENSG00000216347, RNA5SP104, SRSF7, AC079210.1, ENSG00000237276, SUSD5, MARVELD1, PRR15L, LINC02241, MTND5P33, PKD1L1, QRICH1, ENSG00000280309, ENSG00000214301, RPL4, CIB3, MTREX,
PXT1, ENSG00000263709, TRIM65, MIR450B, MIR6889, ENSG00000279691, DIXDC1, PLSCR4P1, ENSG00000261487, LINGO1-AS1, ACTG2, ENSG00000259702, ENSG00000187472, ENSG00000270634, HSD17B11, ENSG00000221571, EI24P1, AL008726.1, OR5M1, MTND6P20, CEP250, ENSG00000235189, TTTY14, FAM99B, LOC105376314,
MIR520E, RGPD8, FCF1P3, ENSG00000280141, ENSG00000262691, SLC8A2, KLK4, KBTBD8, POMZP3, LIME1, ATP1A2, UBN1, GUCY1B1, ZNF730, ITPR3, RAP2A, KMT5B, AC026803.2, LOXL1-AS1, MIR6882, ENSG00000223935, ENSG00000235679, SGO2, WIPF1-AS1, ENSG00000228020,
AC027307.3, AL807761.3, AC090116.1, FUT8, GSK3B, OR10D1P, RNU6-717P, ACKR2, AC091860.2, UQCRQ, IL12A-AS1, MIR5008, CCDC62, FAM76A, ENSG00000242242, MIR6827, LOC124903387, TVP23C, HIGD2B, RNU6-99P, ENSG00000279139, LINC01425, ENSG00000196085, DMPK, LINC01821,
COA8, HLA-DMA, BICDL1, RNASE11-AS1, AC011601.1, RNU6-32P, NOP35P1, RPL22P7, LOC105374235, SLFNL1, ZNF236, SLX4IP, POLG2, AC092979.1, MDM4, NIPBL, RNU6-1181P, ZNF713, AC110597.1, EPB41L2, LINC02288, ENSG00000236480, LEFTY2, ENSG00000277511, DHX33,
GEMIN8, SMAD4, UQCRC2P1, AADACP1, PTPN3, EOMES, CSGALNACT2-DT, AMN1, DUSP15, RBBP4, ENSG00000270549, ENSG00000280035, ENSG00000204528, N4BP2L2-IT2, ENSG00000267662, ZNF189, SLC12A7, MYCBP, OR6C3, RNF113A, GLRX2, TES, ENSG00000279300, ENSG00000250485, ENSG00000232334,
RNU6-637P, DBX2, ENSG00000234087, PRKDC, PLA2G2E, AC128687.2, CHILL1, AL160313.2, GTSF1L, ENSG00000255329, GPS1, ENSG00000228976, MEX3D, PGRMC1, PRXL2B, TBC1D8B, ENSG00000259279, ARMH3, PARP1P1, ENSG00000268083, RNA5SP207, GPATCH3, ENSG00000231034, STAU2-AS1, ENSG00000268751,
ENSG00000250984, EP300-AS1, AC087752.3, ENSG00000253966, PNPLA2, PIGZ, ENSG00000256663, AC126696.1, LINC02901, OR9G1, CDH26, RN7SL297P, LOC124900556, ENSG00000270098, ENSG00000250359, PC, BGLT3, ADAD1, ENSG00000224086, LOC124901194, LINC01348, AL022310.1, FAM230C, ENSG00000251583, CHEK1,
LOC124900461, TBL1XR1, AC006115.1, TOLLIP, DIMT1P1, RPL23AP79, ENSG00000253236, AP004609.3, OR51C4P, PA2G4, CXCR6, SLC9B1P2, AF279873.3, OBI1-AS1, LOC105372435, ASIC1, RNA5SP31, ZNF225, EPHX4, VOPP1, AC002553.1, IRF2BP1, TGM4, PEPD, FAM167A

Factor: AR (androgen receptor)
